# protein targeting to mitochondrion (GO:0006626)

Organism: Drosophila melanogaster
Source: FlyEnrichr library GO Biological Process GeneRIF Predicted zscore
Set type: genes predicted for the term from their co-expression with genes already linked to it

Genes (78):
Acf, Ada2b, ADD1, ago, ana1, asl, asp, Atg16, bam, Blm, Bruce, Chd1, Clamp, CoRest, Cp190, Cul1, CycA, CycD, dco, dup, E(bx), ebi, elg1, Gcn2, Gem3,
Girdin, grau, gus, Gyc76C, hyd, Kap-alpha1, kis, Klp67A, lola, MAN1, Mcm10, mei-S332, mol, msl-1, Mgtor, mud, mus101, nito, Nup358, Pdk1, pea, Pi3K68D, pita, poe, PolG1,
polo, polybromo, Ptp61F, Ptp69D, Ranbp21, raptor, rictor, rig, Rme-8, rno, Rtf1, Sfmbt, sl, slmb, snama, SoYb, Sse, stc, stwl, sub, Tl, Top1, Top2, Topors, tor,
TppII, Usp7, Vps8
